Organism: Gallus gallus
Source: Gene Ontology annotations
Aspect: biological process
Evidence codes: IBA biological aspect of ancestor

Genes annotated directly (1):
- CSK (C-terminal Src kinase): involved in, IBA

Further genes annotated to more specific terms (3):
APPL2 CD226 PTPRC

GO term: regulation of Fc receptor mediated stimulatory signaling pathway
Any process that modulates the rate, frequency or extent of the Fc receptor mediated stimulatory signaling pathway..
Identifier: GO:0060368
Synonyms: regulation of Fc receptor mediated stimulatory signalling pathway
Parent terms: is a regulation of signal transduction; is a regulation of immune response
Regulates: regulates Fc receptor mediated stimulatory signaling pathway
Child terms with annotated genes: positive regulation of Fc receptor mediated stimulatory signaling pathway (3)
